# purinergic nucleotide receptor activity (GO:0001614)

Organism: Mus musculus
Source: miEAA, GO Annotations indirect mature

microRNAs (6):
mmu-miR-216b-5p, mmu-miR-5135, mmu-miR-3089-5p, mmu-miR-1195, mmu-miR-1896, mmu-miR-1199-5p
